# DOCK5

Organism: Homo sapiens
Source: miEAA, NPInter precursor

microRNAs (2):
hsa-mir-222, hsa-mir-216b
